Phenotype: adult antennal sense organ
Species: Drosophila melanogaster
Database: FlyBase phenotype annotations (phenotypic class, or the anatomical structure affected)
Description: Any sense organ (FBbt:00005155) that is part of some antenna (FBbt:00004511).
Identifier: FBbt:00007151
Parent terms: is a adult sense organ; is a antennal sense organ; part of antenna
Child terms with annotated genes: antennal segment 3 sense organ (23); antennal segment 2 sense organ (22); adult antennal sensillum (22)

Genes whose perturbation gives this phenotype (2):
- CG42699 (uncharacterized protein): Cep162<1> (P-stage) PMID:38442096
- Or47b (Odorant receptor 47b): Or47b<unspecified> PMID:31492805

Further genes annotated to more specific terms (44):
amos Amt ana3 ato btv Cad99C CAP Cby Cep89 DCX-EMAP Dnaaf4 Dnai2 Eb1 eys ham Ir8a Kap3 Klp64D Klp68D lush lz mir-279 N ninaG Or67d
Or83c Orco Osi23 Pdh pdm3 pinta Rcd4 rdhB Rh6 rn rst santa-maria sbb shi slo Snmp1 tilB twy Ubr3
